15342952-Table5
Homo sapiens, Harmonizome dataset GeneSigDB Published Gene Signatures

Study: PMID:15342952
Link: http://genesigdb.org/genesigdb/signaturedetail.jsp?signatureId=15342952-Table5
Set type: PubMedID
Association: gene-PubMedID associations by PubMedID of publication reporting gene signature
Measurement: association by data aggregation

Genes (8):
- TAGLN (transgelin)
- EDN1 (endothelin 1)
- DKK1 (dickkopf Wnt signaling pathway inhibitor 1)
- AP1S1 (adaptor related protein complex 1 subunit sigma 1)
- SLC2A3 (solute carrier family 2 member 3)
- TMCC1 (transmembrane and coiled-coil domain family 1)
- IER3 (immediate early response 3)
- MT1X (metallothionein 1X)
